# intermicrovillar adhesion

Organism: Rattus norvegicus
Source: Gene Ontology annotations
Aspect: biological process
Evidence codes: IEA electronic annotation; ISO sequence orthology; ISS sequence or structural similarity

The cell-cell adhesion process by which adjacent microvilli attach to each other through Ca(2+)-dependent adhesion links made of protocadherin-24 and mucin-like protocadherin.

Genes annotated directly (2):
- Cdhr2 (cadherin-related family member 2): involved in, IEA; ISO
- Cdhr5 (cadherin-related family member 5): involved in, ISS; IEA; ISO

Identifier: GO:0090675
Parent terms: is a homotypic cell-cell adhesion; part of brush border assembly
